regulation of cytokinesis, actomyosin contractile ring assembly
Mus musculus, Gene Ontology annotations

Any process that modulates the frequency, rate or extent of cytokinesis, actomyosin contractile ring assembly.

Identifier: GO:2000431
Synonyms: regulation of contractile ring assembly
Parent terms: is a regulation of cytokinetic process; is a regulation of cellular component biogenesis; is a regulation of actomyosin structure organization
Regulates: regulates actomyosin contractile ring assembly
Aspect: biological process
Evidence codes: IEA electronic annotation

Genes annotated directly (1):
- Ect2 (epithelial cell transforming 2): involved in, IEA
